Set: mmu-miR-466q
Species: Mus musculus
Database: Enrichr library miRTarBase 2017
Set type: experimentally supported targets of a microRNA
Resource: http://mirtarbase.mbc.nctu.edu.tw/

Genes (214):
Zfand5, St6galnac5, ZNF778, Bloc1s6, Nfatc4, ZNF317, Uggt2, Spock2, Acsf3, Parg, Tll1, Dcaf17, Plet1, Mxi1, Rad51c, Myo7a, Rsf1, Dcaf5, Xylt1, Pnrc2, Kcnj12, Neurl1b, Eif1ad, Prkab2, Nyap2,
Srek1, Synrg, Tmem196, Vwa5a, Brf1, Atf3, Llgl1, Rmnd5a, Lin54, Slc10a5, Slamf7, Trim25, Ndufc1, Xkr9, Fezf2, Tmprss3, Arl14epl, Mtx3, Zbtb16, Iws1, C8ORF48, Or10g3, Tacr2, Uggt1, Ltf,
Zbtb7b, Foxk1, Flvcr1, Bcl2l15, Igsf9, Prnd, Ubxn2b, Tagap, Bach2, St3gal5, Nras, Btg2, H4c2, Fosl2, Trmt61a, Rbbp8nl, Mcph1, Clic5, Spc24, Rnf41, Slc39a14, SERPINA1, Mtpn, Trim36, Ctif,
Rpf2, Gabarapl2, Prpf38b, Aak1, Gsk3b, Hs3st3b1, Chrna7, Gja5, Clec1a, Rapgefl1, Plekhg3, Trpc6, Alkbh1, Crem, Lrrc4c, Adat1, Mrps24, Prrg3, Yod1, Nfatc2, Pde1a, Rmi2, Tcf12, Ercc6, Nudt18,
Rnf130, Ido2, Bace1, Mrc2, Ankrd28, Med20, Tnfsf10, Wbp1l, Tlr6, Auts2, Armc8, Rasal2, Plcl1, Aldh1l1, Col22a1, Arl4c, Klhl5, Pten, Atf1, Dicer1, Arsi, ZNF613, Arhgef9, Nav2, Kcng3,
Itpripl2, Xylt2, Neu3, Npbwr1, Eif4e, Pard3b, Zfyve26, Erlec1, Fam53c, Sec62, Slc7a13, Trim71, Itpk1, Fhip1a, Spg7, Etv3, Nrg3, Rrn3, Atg10, Iqsec3, Mylk, Inka2, Cyb5r2, Pck1, Pou3f3,
Wdr26, Dagla, Memo1, Paxbp1, Dph6, Ddx21, Tubal3, Vangl2, F2rl1, Tns4, Wwp2, Unc5b, S100pbp, Wdr12, Ffar3, Sytl4, ZNF648, C11ORF96, Fkbp6, Gmeb1, Rhobtb1, Cst3, Agrn, Slc8a2, Dennd4b,
Psma4, Coa5, Nup93, Sgms1, Foxf2, Trim44, Slc7a2, Chst15, Atm, Ntrk3, Nacc2, Rhbdl3, Srfbp1, Cd69, Tmc7, Trim62, Zfp326, Kcnb1, Pbx1, Entrep2, Ilf3, Bltp3b, Tmem220, Tmem151b, Dipk1c,
Grik3, Adig, Svopl, Enah, Mdga1, Dnajb4, Akap5, Tnfrsf9, Homer2, Dhx33, Pkib, Smad2, Bcl2l11, Zc3h12d
